Organism: Dictyostelium discoideum
Source: Gene Ontology annotations
Aspect: biological process
Evidence codes: IMP mutant phenotype

Genes annotated directly (2):
- erkB (ERK subfamily protein kinase): acts upstream of or within, IMP PMID:21527280
- tirA (Toll-Interleukin receptor domain-containing protein): acts upstream of or within, IMP PMID:21527280

GO term: response to lipopolysaccharide
Any process that results in a change in state or activity of an organism (in terms of movement, secretion, enzyme production, gene expression, etc.) as a result of a lipopolysaccharide stimulus; lipopolysaccharide is a major component of the cell wall of gram-negative bacteria.
Identifier: GO:0032496
Synonyms: response to LPS
Parent terms: is a response to molecule of bacterial origin; is a response to lipid; is a response to oxygen-containing compound
